# single-stranded DNA helicase activity

Organism: Danio rerio
Source: Gene Ontology annotations
Aspect: molecular function
Evidence codes: IBA biological aspect of ancestor; IEA electronic annotation

Catalysis of the reaction: ATP + H2O = ADP + phosphate, in the presence of single-stranded DNA; drives the unwinding of a DNA helix.

Genes annotated directly (3):
- dna2 (DNA replication helicase/nuclease 2): enables, IEA
- helq (helicase, POLQ like): enables, IBA
- helb (DNA helicase B): enables, IBA

Genes annotated directly: contributes to, IBA (4):
chtf18 mcm2 mcm3 mcm8

Identifier: GO:0017116
Synonyms: single-stranded DNA-dependent ATP-dependent DNA helicase activity; single-stranded DNA-dependent ATPase activity; ssDNA-dependent ATP-dependent DNA helicase activity; ssDNA-dependent ATPase activity
Parent terms: is a DNA helicase activity
